# GTF2H5

Organism: Homo sapiens
Source: miEAA, miRTarBase mature

microRNAs (80):
hsa-miR-1200, hsa-miR-122-3p, hsa-miR-1250-3p, hsa-miR-1285-5p, hsa-miR-1289, hsa-miR-129-5p, hsa-miR-143-3p, hsa-miR-153-5p, hsa-miR-1976, hsa-miR-19a-5p, hsa-miR-19b-1-5p, hsa-miR-19b-2-5p, hsa-miR-2052, hsa-miR-2276-5p, hsa-miR-3198, hsa-miR-378a-5p, hsa-miR-3977, hsa-miR-4287, hsa-miR-4294, hsa-miR-4309, hsa-miR-4324, hsa-miR-4445-5p, hsa-miR-4469, hsa-miR-4495, hsa-miR-4534,
hsa-miR-4685-3p, hsa-miR-4695-3p, hsa-miR-4708-5p, hsa-miR-4722-3p, hsa-miR-4760-3p, hsa-miR-4770, hsa-miR-544b, hsa-miR-548a-5p, hsa-miR-548ab, hsa-miR-548ad-5p, hsa-miR-548ae-5p, hsa-miR-548ak, hsa-miR-548am-5p, hsa-miR-548ap-5p, hsa-miR-548aq-5p, hsa-miR-548ar-5p, hsa-miR-548as-5p, hsa-miR-548au-5p, hsa-miR-548av-5p, hsa-miR-548ay-5p, hsa-miR-548b-5p, hsa-miR-548bb-5p, hsa-miR-548c-5p, hsa-miR-548d-5p, hsa-miR-548h-5p,
hsa-miR-548i, hsa-miR-548j-5p, hsa-miR-548k, hsa-miR-548l, hsa-miR-548o-5p, hsa-miR-548w, hsa-miR-548y, hsa-miR-551b-5p, hsa-miR-559, hsa-miR-5680, hsa-miR-5696, hsa-miR-579-3p, hsa-miR-6088, hsa-miR-642a-5p, hsa-miR-6514-5p, hsa-miR-660-3p, hsa-miR-664a-3p, hsa-miR-664b-3p, hsa-miR-6727-3p, hsa-miR-6747-3p, hsa-miR-6759-3p, hsa-miR-6791-3p, hsa-miR-6829-3p, hsa-miR-6867-3p, hsa-miR-6869-5p,
hsa-miR-6892-3p, hsa-miR-7113-3p, hsa-miR-8054, hsa-miR-8055, hsa-miR-8082
